phosphatidylinositol bisphosphate phosphatase activity
Danio rerio, Gene Ontology annotations

Catalysis of the reaction: 1-phosphatidyl-1D-myo-inositol bisphosphate + H2O = phosphatidylinositol phosphate + phosphate.

Identifier: GO:0034593
Synonyms: phosphatidyl-inositol-bisphosphate phosphatase activity
Parent terms: is a phosphatidylinositol phosphate phosphatase activity
Child terms with annotated genes: phosphatidylinositol-3,4-bisphosphate phosphatase activity (5); phosphatidylinositol-3,5-bisphosphate phosphatase activity (9); phosphatidylinositol-4,5-bisphosphate phosphatase activity (11)
Aspect: molecular function
Evidence codes: IEA electronic annotation

Genes annotated directly (2):
- inpp5b (inositol polyphosphate-5-phosphatase B): enables, IEA
- ocrl (OCRL inositol polyphosphate-5-phosphatase): enables, IEA

Further genes annotated to more specific terms (22):
- fig4a (FIG4 phosphoinositide 5-phosphatase a)
- inpp4aa (inositol polyphosphate-4-phosphatase type I Aa)
- inpp4ab (inositol polyphosphate-4-phosphatase type I Ab)
- inpp4b (inositol polyphosphate-4-phosphatase type II B)
- inpp5e (inositol polyphosphate-5-phosphatase E)
- inpp5ja (inositol polyphosphate-5-phosphatase Ja)
- inpp5jb (inositol polyphosphate-5-phosphatase Jb)
- inpp5ka (inositol polyphosphate-5-phosphatase Ka)
- inpp5kb (inositol polyphosphate-5-phosphatase Kb)
- mtm1 (myotubularin 1)
- mtmr14 (myotubularin related protein 14)
- mtmr2 (myotubularin related protein 2)
- mtmr3 (myotubularin related protein 3)
- mtmr4 (myotubularin related protein 4)
- mtmr7b (myotubularin related protein 7b)
- mtmr8 (myotubularin related protein 8)
- pip4p1a (phosphatidylinositol-4,5-bisphosphate 4-phosphatase 1a)
- pip4p1b (phosphatidylinositol-4,5-bisphosphate 4-phosphatase 1b)
- pip4p2 (phosphatidylinositol-4,5-bisphosphate 4-phosphatase 2)
- ptena (phosphatase and tensin homolog A)
- ptenb (phosphatase and tensin homolog B)
- synj1 (synaptojanin 1)
